HP_EQUINOVARUS_DEFORMITY
Homo sapiens, MSigDB 2026.2.Hs, Human Phenotype Ontology

Equinovarus deformity

Exact source: HP:0008110

Members (16):
- PMP22 (peripheral myelin protein 22)
- LMX1B (LIM homeobox transcription factor 1 beta)
- TBC1D24 (TBC1 domain family member 24)
- SCYL2 (SCY1 like pseudokinase 2)
- RBMX (RNA binding motif protein X-linked)
- COL25A1 (collagen type XXV alpha 1 chain)
- ERGIC1 (endoplasmic reticulum-golgi intermediate compartment 1)
- COPZ1 (coat protein complex I subunit zeta 1)
- HADHB (hydroxyacyl-CoA dehydrogenase trifunctional multienzyme complex subunit beta)
- HADHA (hydroxyacyl-CoA dehydrogenase trifunctional multienzyme complex subunit alpha)
- ERCC6 (ERCC excision repair 6, chromatin remodeling factor)
- KCNK3 (potassium two pore domain channel subfamily K member 3)
- SLC26A2 (solute carrier family 26 member 2)
- VPS13A (vacuolar protein sorting 13 homolog A)
- FARS2 (phenylalanyl-tRNA synthetase 2, mitochondrial)
- ATP6V1B2 (ATPase H+ transporting V1 subunit B2)
